Gene set: PMC6547541-13059 2019 1713 MOESM2 ESM.xlsx-PageRank UP-Unnamed 43
Species: Homo sapiens
Database: Enrichr library Rummagene signatures
Study: PMC6547541
Set type: gene sets mined from supplementary tables of open-access papers
Resource: https://rummagene.com/

Labelled up (20):
- MAP2K5 (mitogen-activated protein kinase kinase 5)
- MLXIPL (MLX interacting protein like)
- NCK2 (NCK adaptor protein 2)
- POLR2I (RNA polymerase II subunit I)
- PSMC2 (proteasome 26S subunit, ATPase 2)
- PSME1 (proteasome activator subunit 1)
- RIPPLY2 (ripply transcriptional repressor 2)
- RPS6KA5 (ribosomal protein S6 kinase A5)
- SERPINE2 (serpin family E member 2)
- STK40 (serine/threonine kinase 40)
- TCEAL1 (transcription elongation factor A like 1)
- TCF21 (transcription factor 21)
- TCF7 (transcription factor 7)
- TRIM6 (tripartite motif containing 6)
- TRIP6 (thyroid hormone receptor interactor 6)
- TWIST1 (twist family bHLH transcription factor 1)
- TXN (thioredoxin)
- USP2 (ubiquitin specific peptidase 2)
- ZFHX4 (zinc finger homeobox 4)
- ZFP36L2 (ZFP36 like 2 zinc finger CCCH-type)
